# negative regulation of synaptic transmission

Organism: Homo sapiens
Source: Harmonizome dataset GO Biological Process Annotations 2025
Set type: biological process
Association: gene-biological process associations from curated gene annotations
Measurement: association by literature curation

Any process that stops, prevents, or reduces the frequency, rate or extent of synaptic transmission, the process of communication from a neuron to a target (neuron, muscle, or secretory cell) across a synapse. (Gene Ontology, GO_0050805)

Genes (17):
- ACHE (acetylcholinesterase (Yt blood group))
- ADIPOQ (adiponectin, C1Q and collagen domain containing)
- ARF1 (ARF GTPase 1)
- ATAD1 (ATPase family AAA domain containing 1)
- DRD2 (dopamine receptor D2)
- DRD3 (dopamine receptor D3)
- GRIK3 (glutamate ionotropic receptor kainate type subunit 3)
- HCN1 (hyperpolarization activated cyclic nucleotide gated potassium channel 1)
- IL1B (interleukin 1 beta)
- PICK1 (protein interacting with PRKCA 1)
- PLK2 (polo like kinase 2)
- PMCH (pro-melanin concentrating hormone)
- PRRT1 (proline rich transmembrane protein 1)
- SHANK2 (SH3 and multiple ankyrin repeat domains 2)
- SLC24A1 (solute carrier family 24 member 1)
- SLC24A4 (solute carrier family 24 member 4)
- STXBP1 (syntaxin binding protein 1)

Link: http://amigo.geneontology.org/amigo/term/GO:0050805
